Organism: Homo sapiens
Source: Harmonizome dataset GO Molecular Function Annotations 2015
Set type: molecular function

Genes (18):
MEF2C, JUN, GATA3, PAX6, CEBPA, OLIG2, HOXC4, DLX5, UTF1, HHEX, ALX4, PRRX1, SP1, MEOX1, PAX3, HOXA3, POU3F3, EGR2

Gene list: hmg box domain binding
Interacting selectively and non-covalently with an HMG box domain, a protein domain that consists of three helices in an irregular array. HMG-box domains are found in one or more copies in HMG-box proteins, which form a large, diverse family involved in the regulation of DNA-dependent processes such as transcription, replication, and strand repair, all of which require the bending and unwinding of chromatin. (Gene Ontology, GO_0071837)
Link: http://amigo.geneontology.org/amigo/term/GO:0071837
